Disease: HSD10 disease, infantile type
Species: Homo sapiens
Database: Orphanet rare diseases and associated genes
Description: A clinical subtype of HSD10 disease, a rare neurometabolic disorder. Affected boys may show lethargy, poor feeding and evidence of mitochondrial dysfunction in the newborn period, with subsequent mild developmental delay and abnormal muscle tone. Hallmark of the disease is progressive neurodegeneration and cardiomyopathy, which usually manifests between ages 6 months and 2 years with developmental regression, progressive visual and hearing loss, epilepsy and other neurological symptoms, and severe cardiomyopathy. Laboratory investigations show signs of mitochondrial dysfunction, and increased urinary excretion of specific isoleucine metabolites. The disease is often fatal around 2-4 years of age.
Identifier: ORPHA:391428
Parent terms: is a HSD10 disease

Associated genes (1):
- HSD17B10 (hydroxysteroid 17-beta dehydrogenase 10): disease-causing germline mutation(s), PMID:22127393
